Organism: Homo sapiens
Source: Harmonizome dataset GO Biological Process Annotations 2025
Set type: biological process
Association: gene-biological process associations from curated gene annotations
Measurement: association by literature curation

Genes (8):
- MAP4K2 (mitogen-activated protein kinase kinase kinase kinase 2)
- GLB1L (galactosidase beta 1 like)
- GALE (UDP-galactose-4-epimerase)
- LRP5 (LDL receptor related protein 5)
- GLB1L2 (galactosidase beta 1 like 2)
- GLB1 (galactosidase beta 1)
- GLB1L3 (galactosidase beta 1 like 3)
- TKTL1 (transketolase like 1)

Gene list: hexose catabolic process
The chemical reactions and pathways resulting in the breakdown of hexose, any monosaccharide with a chain of six carbon atoms in the molecule. (Gene Ontology, GO_0019320)
Link: http://amigo.geneontology.org/amigo/term/GO:0019320
